GO term: positive regulation of granulocyte macrophage colony-stimulating factor production
Species: Bos taurus
Database: Gene Ontology annotations
Description: Any process that activates or increases the frequency, rate, or extent of granulocyte macrophage colony-stimulating factor production.
Identifier: GO:0032725
Synonyms: positive regulation of GM-CSF production; positive regulation of granulocyte macrophage colony stimulating factor production; up regulation of granulocyte macrophage colony-stimulating factor production; up-regulation of granulocyte macrophage colony-stimulating factor production; upregulation of granulocyte macrophage colony-stimulating factor production
Parent terms: is a positive regulation of cytokine production; is a regulation of granulocyte macrophage colony-stimulating factor production; is a positive regulation of protein metabolic process
Regulates: positively regulates granulocyte macrophage colony-stimulating factor production
Aspect: biological process
Evidence codes: IEA electronic annotation

Genes annotated directly: involved in, IEA (5):
IL23A, IL12B, TLR9, CARD9, IL1B
